Organism: Rattus norvegicus
Source: miEAA, GO Annotations indirect mature

microRNAs (2):
- rno-miR-101a-3p
- rno-miR-19b-3p

microRNA set: epidermal growth factor receptor signaling pathway (GO:0007173)
